# H3K4me1_G1E_mm9_1 (part 2 of 3)

Organism: Mus musculus (genes given as human orthologs)
Source: Harmonizome dataset ENCODE Histone Modification Site Profiles
Set type: histone modification site profile
Association: gene-histone modification site profile associations by modification of histone near gene in cell line
Measurement: histone DNA-binding by ChIP-seq

Genes, continued:
FCHSD2, BAG1, PI4KB, EEF2KMT, SAP18, SELENOT, FAM3A, TNFRSF11A, FOXJ3, ARF4, RAC1, INVS, KLHL38, DZANK1, MBD1, RWDD1, TSC2, GPRASP3, AQP9, PRAF2, UTP18, CLDN7, SSH2, H2AC20, TRAF4,
FAAH, ZFAND2A, AMIGO1, TMEM45A, EXOSC10, SIKE1, THPO, CDC45, STUM, FERRY3, EPS8L1, CDK13, RNGTT, NAA40, SLC46A3, MRPL47, GNG5, TCF25, CCDC183, ARHGEF17, IL12RB2, H1-5, CNDP2, HNRNPH3, ADHFE1,
ZCCHC10, DUSP8, MIR150, MMP21, EDEM2, GORASP2, KISS1R, EGFL7, CPSF4, S100PBP, TSPAN18, FIBP, ACTL6B, MGST2, MAPKAPK3, PPIL2, SCAP, MED14, CCDC91, NCCRP1, FAM151B, RFT1, LCORL, UTP23, TMEM169,
TMEM109, KCTD2, FBXL13, TRNT1, GALNT16, KDM5B, OSGEP, MIP, RIPK1, MTDH, USP25, QRFP, FUT2BP, PSMD2, GNPDA2, BTG4, COX7A2, MTTP, ADORA2B, HEMGN, CFAP298, PLCB2, SRP14, TARS1, ELOVL3,
RMND5B, BCL9L, GRM8, LRRN2, DDX17, SEPHS2, CGRRF1, TLN1, CLP1, KIAA1328, HERC6, MRPS30, DRC10, COPA, RPL39, BRPF1, VPS35L, GIGYF2, ZNF263, TMEM18, TSPYL2, EFHD1, UNC13D, LSM14A, RPA1,
MRPL3, C2orf76, RAB3GAP1, MLANA, C19orf38, ASCL4, KNSTRN, PSPC1, MRPS31, ARMC6, MIR449C, PI4K2B, CECR2, HSD17B6, GRAMD2A, SCARNA2, EPB42, ZCCHC7, KIF3C, CD274, AKAP10, MRPL51, SLC25A30, GORAB, DENND2D,
LNPEP, BBS9, OR51A7, GALNT4, DDHD1, DNAJC15, ADAMTS10, TYW5, H3C2, TDRD3, RBM18, SEPHS1, FABP3, MARS2, ZBTB26, ODR4, SKIL, AKAP8, SECISBP2L, SERPINI1, KCTD7, LRFN4, UBE3D, PSMD5, SPCS1,
APOF, POFUT2, RHOB, HBB, P3H1, LDAF1, TGFA, IMPDH1, ACTN1, ZNF444, NEDD1, RAB11FIP3, SFT2D1, GPC4, FBXO32, API5, NDRG2, CDPF1, PNP, RAMP2, TTC27, SNORD57, H2AC6, IMPACT, H1-6,
LMTK2, EML2, PKD1, EYA3, RFXANK, PPP6R2, SPACA4, SNRK, XKR5, SLC1A4, IARS2, MCMDC2, PPIH, SLC22A20P, MBOAT4, PLEKHA3, TMED9, DZIP3, MAPK15, HSPA5, TLCD5, HAS3, ERCC6L2, IKBIP, CPA1,
RNF34, INTU, MRAS, CDKL4, RWDD3, PRPF40B, ZBTB44, PPM1N, SIPA1L1, SINHCAF, TMEM248, ITPR3, TBCEL, LOXL3, CFAP276, GDI2, C1orf159, FBXO15, ASS1, SLC9D1, RARS1, PIP4P2, SRMS, CEBPZ, IL23A,
DNAAF19, POT1, PSPN, NEK11, ALDH1L2, ABHD3, LTB, PGBD1, RPS16, ARMH1, UHRF1, CCDC9, CEP350, MED11, CD80, NCF2, SRSF7, RCBTB1, APBB1, MYBL2, SKP2, BUB3, CCDC93, RBM11, CRABP2,
PTP4A1, METTL9, KIF1C, TICRR, MRPS24, PPA1, BGLAP, EXOC2, RIPPLY2, LIMK1, DCP1A, SLC25A47, DNAJB7, TPSB2, DIRAS1, PADI2, CRELD1, DOK3, SF3B3, ADI1, INPP5K, KDSR, NRM, TENT5B, FAM110A,
VTI1B, MYCL, MCCC2, MRI1, SLC9A2, HSD17B8, AQP3, FYCO1, MUC1, DOK1, TMEM41A, SURF2, RAB11FIP2, LIPT2, CGN, ARL5B, APLF, TGIF2, CDKL5, LHX3, KREMEN2, HSDL2, PEX11B, THEMIS, ZNF274,
DRC2, NDUFB2, SSC4D, TMEM39A, ATP6V1B2, ERG, MPHOSPH8, ETFA, ANGPTL4, OXSM, SLC4A1, SARS2, ZNF267, EVA1B, NCOA3, CSTF1, LZTR1, ELOVL7, SNORD99, KCNRG, MIB2, CCDC83, ACTC1, SERINC3, QTRT2,
KATNAL2, CLEC10A, SLC25A13, CLCA3P, ZSCAN2, CRB3, ICE2, UPK2, BOD1L1, ABL1, HK3, NANS, EXOC6B, ADGRF2P, PDPK1, TSHZ1, FABP5, MGAT4B, TGS1, PCMTD1, CCDC24, ZNF471, ZW10, TMEM192, ZNF551,
NKAIN1, C2CD4A, CCDC34, TEKT5, TMEM87A, MAML1, RNFT1, AIFM1, MVP, COQ7, SPAG1, BORCS7, F8A1, LYAR, TOMM40L, MTERF3, PIM2, STAG2, TMSB10, RTN4IP1, DES, BRMS1, TRIM23, MICALL1, NDRG1,
SLC25A39, RPL18A, TOMM20L, SLC1A5, SLFN14, LRRCC1, IKBKG, ZMYM6, PAK4, ARHGAP30, RPL41, VAMP3, PLEKHB1, ZNF784, MON2, DCAF11, SIRT3, CAPN12, RPTOR, USP8, OGT, SHD, STARD3NL, SET, PISD,
PELI1, FAM120B, CAPRIN2, ITIH1, GPX5, SEC11A, SSBP4, NCKAP1L, PLA1A, SCD, HOMEZ, ZNF580, GFOD1, ADAM8, DPY19L4, RABGGTB, ATG16L1, YPEL2, RNF5, PTPN4, HDAC2, WASF2, TM4SF19, RAD50, SNORA74A,
MIR301B, ITPR2, ZNF595, TSR2, LMO2, MTMR2, PRDX6, H3C10, ANXA11, RNF32, RNMT, PHOSPHO2, RIC8B, EML5, NDUFAF2, CIB3, CFAP36, FAM53C, BICDL2, RNF222, EXOSC9, SMG5, ZBTB32, POU2F2, IST1,
RNF44, PMVK, INHBE, ANKLE2, AP4E1, TMEM158, PYROXD1, MIR449A, CDKN1B, SLC7A6, VIM, BCL10, TBCD, RBM17, ZNF394, NSD1, CABP1, HACL1, CILK1, PROSER2, SHF, DNAJC22, SLFNL1, ELF3, NDUFV3,
SEPTIN7, GID8, ARL6IP5, ERCC8, LRRC27, MAP3K2, UTP14C, ZNF253, TBC1D24, SNED1, GLOD5, CCDC107, UBE4A, FBXO28, RAD52, SYS1, IRAK1, PPP1R36, TMEM80, CASP7, RWDD4, NSRP1, FBXO4, MTCH2, CATSPERG,
ECI2, CLBA1, CLCC1, RTKN, YIPF5, RCL1, GPATCH11, PEF1, SNORA44, GCC2, RILPL2, VPS37D, PDAP1, ABHD18, SLX1B, SH3PXD2B, ATP5PD, CFAP52, MTHFR, DNAJC19, DDX54, USP44, KDM2A, HGF, UBR7,
PUS7L, CENPW, RHD, TM4SF5, PTK7, AASDHPPT, LRP5, DNAI7, TADA3, STK36, ROCK2, DCAF7, NUCB2, CORO2A, CBY1, OLFM2, FBXL16, MRPL11, SF3B6, FCER1A, ST18, WDR5B, IQCB1, AKIRIN2, ZNF319,
C10orf88, CPLANE1, AGMAT, MED4, HOXC11, ZNF710, SLFN12, CALML4, MAB21L4, CDC42SE2, NOVA2, TMEM170A, RECQL, AKAP13, KCMF1, KLRG1, LIN9, FES, BCL2L15, EHMT2, DET1, SH2D5, SRA1, RPGRIP1L, EIF1,
ALDH9A1, HAUS3, SNX6, SELENOI, RPP25L, ARL6IP6, PACSIN3, SNAPC3, RNF185, MIR148A, GNL3L, MORN4, EPRS1, MYOZ1, CIROZ, AP1G1, CEPT1, HSPA8, LMAN1L, TTK, ACTRT3, PIGX, CAPN1, TARS3, BRD9,
PRR13, JUND, EHHADH, MAP3K8, HECA, H3C3, ERN1, BOD1, KRAS, USP42, SNCG, IFT74, PAPSS2, CYP20A1, CHCHD2, TFDP2, MRPS21, SOFU1, DUS4L, IRGQ, ARIH1, UBN2, IL17RC, CCR8, FAM168B,
HAP1, RTBDN, ZNF639, TMCO6, RRM2, CCDC92, VPS50, UBR3, KANK2, PRTG, GPSM1, GPR151, HSPBP1, RPL35, RARA, SOX7, TXLNB, LOC101928761, GSS, PXT1, COP1, PSMB2, MIR145, IFT57, TMEM150B,
MYO1F, TMEM33, CRYBA1, EIF4G3, STK10, SNORA69, CLDN4, TTLL11, LRRC47, MBOAT7, FAM117B, PER3, SP9, SNORA65, PANX2, ZSWIM4, SUV39H2, BRI3, SMC4, RAB33A, TAF1, LIN28A, RALGAPA1, ARPC1A, SETDB2,
ZSCAN12, ANO3, MTMR3, STX17, ARFIP1, SCARNA10, TOPORS, SOX15, TEX264, UBXN2B, FIS1, SPA17, PYROXD2, DUT, CYCS, LOC730159, METTL25, TBC1D13, BLOC1S6, AGPAT1, RNPC3, EXOSC6, WDR36, HDAC6, UFL1,
ACYP2, RBM22, SLC25A25, ZNF48, CORO7, UBTF, MYORG, SMPDL3B, NKIRAS1, ORC4, CEP72, CTSG, MRPL20, MARK4, MAPK11, SNX21, SPAG6, CKAP2L, SLC39A6, SNORD47, DDHD2, GOLGA5, GSDME, PROZ, CCDC181,
SRSF11, DEFB1, RALBP1, TMC4, PARP1, ZC3HAV1L, DYNLT3, PUM1, TRIM15, RNF7, RPS6KB1, HOOK3, WDR91, NONO, EIF1B, SLC10A4, ITCH, SNORA26, CCDC150, MBTPS2, SRP54, KIF23, NEIL2, ALKBH8, NR2F6,
GPR135, C1R, SCT, ERVFRD-1, PLAC1, SPRYD7, SLC4A11, RBMXL1, PJA1, NRL, SHCBP1L, PRKAR2B, KCNE2, SLC10A5, IL1RAP, ZFTA, SLC66A2, H4C4, KRI1, PMM1, TBXA2R, KCNAB3, PLEKHB2, NXF1, FGFBP3,
LOC100130705, BLVRA, WDR90, PLEKHO1, EXOC4, SNORD93, TNFRSF18, CFAP263, R3HCC1L, DCAF8, SCAPER, ETFB, RASL12, COX17, GLT8D1, SESN3, PIK3C2B, SNORD111, CREBBP, ERI2, PDHX, ASGR2, SLC5A6, KRT8, TMEM231,
PUS3, GNG8, SNORA21, PRR11, IBTK, HRH3, CD164, DNAJC11, SCGB1A1, HIBADH, CHPT1, PRDX4, CCSER2, XKR9, OTUD4, LRRC34, L1CAM, RPIA, USB1, ACTR8, WNT2, INTS14, ATP11C, GOLGA4, PIERCE2,
SLC9A8, SEPTIN4, MAPDA, UVSSA, A3GALT2, ESCO2, PBX3, REPS2, DBR1, PTGES3, FDX1, TREM2, RBBP9, TADA1, RANBP2, PNMT, LSM5, HEATR5B, MIR192, PRR7, QTGAL, HSPA9, KCNK6, CTSD, ARL2,
MIR532, SNORA61, INPP5A, PNRC1, FCSK, FLT3, KNL1, MRPL45, KIF3A, HACL2, SOD1, KYAT1, DDX1, SLC35A2, POMGNT1, USP10, NUMA1, SNORA20, ATP6AP1, GOSR2, MED31, PHF3, WSB2, AHSG, ZDHHC18,
PLIN2, ZNRF1, GON7, NIBAN3, BOK, KDM5A, MIR9-2, SNHG8, RFESD, PPP6R1, MON1A, FTO, EDA2R, TSKS, RBSN, VARS2, CAPN11, RBBP6, UIMC1, BUD13, SSB, MTFMT, CHAF1B, PITPNC1, COX7A1,
RHOBTB2, CYTH4, CEP43, TSLIG3B, KEAP1, PTH2, OOSP1, CTDP1, SVOP, SLCO2A1, POLB, LPXN, CEBPB, NUP93, CENPE, MIR181C, DUSP2, ECHS1, H4C13, PRPS2, RAD17, COPZ2, DYRK2, WDR62, FNIP1,
ISLR, MYOG, ODF2L, CPZ, OTP, NR2C2, AVEN, EPS15L1, PRELID2, PDZD9, PPM1J, ARMCX1, PDGFB, TPGS2, EVA1C, LMBR1, TENT5A, DUSP3, CHCHD6, SEC24C, ZNF521, FNDC5, TNFRSF17, NOAZFP, PLA2G4B,
SIRT5, TPRKB, DOCK4, TRIM56, PEX7, ACAT2, TMEM168, MTHFD1L, ZDHHC20, NLRC3, OTUD6B, UBTD1, ICA1, HIPK4, ITGAV, DMXL1, TMEM25, LAMB1, GDF5, NR0B2, SLC17A9, BRICD5, CACNA1H, ARMC1, PEA15,
SNAPC1, TLX2, FZD2, CCDC116, ERLIN2, PPID, KCNQ1OT1, ZNF438, TMEM106A, GNG3, IFT20, GDAP2, MIR338, SLC5A11, ALDH2, KCNS2, SCFD2, SLC75A1, CHD8, LHFPL6, CYS1, ISCA2, CD200R1, SNAPC2, OVGP1,
CSRP1, TAF4B, UTP14A, GOLGA1, TMEM184B, GEMIN7, MKRN1, HOTAIR, GGN, RPL11, SMIM12, GEMIN6, ENTPD2, NDUFAF6, TSPYL4, MIR93, MFAP3, PPP1R3E, RBM43, MCUR1, NMD3, ESYT1, FBL, NXN, SHROOM1,
PEX3, EXO5, NAA35, MRPL50, CCDC32, USP38, PIK3R6, SNORA31, MASP2, MIR188, PTAR1, TC2N, TMEM161A, ASTE1, RDH12, FGF18, EPM2AIP1, PCDH12, R3HDM2, ZNF235, TEX10, FIGLA, UPP1, BBS2, ATP13A3,
HOATZ, ARMC8, STX1A, KRT10, CEP55, ERLIN1, GPR132, ASAH1, STXBP1, MCTP1, COL8A2, BTN2A2, PRDX1, PKMYT1, SAYSD1, ARL4A, SSRP1, FCRLB, ARMCX2, DSCC1, HLA-DOA, H2AC11, PTGES2, RFK, CAMK2N2,
SERPIND1, SLC7A7, WIZ, PDCD1, TMEM68, TTC1, PRMT5, ADRA2B, RAB28, HP1BP3, DENND10, SMAGP, MTBP, CCNQP1, PPM1D, DCK, WASHC5, ZNF433, HEXD, PLPP1, POMT2, CFAP119, BRD1, MON1B, FAM187B,
XPO6, CHRNA10, KIF20B, MYCBP2, C9orf40, ANKRD28, TTC13, ANAPC15, DCP1B, NCKIPSD, SPC25, ANXA6, PECAM1, PDIA2, NEIL3, PPIF, SCRT2, FOSL2, IFT122, TMEM125, LRRC14B, VAC14, AGO1, IKBKE, LIG3,
ELAC2, UBE2G2, DLX1, NF2, PRPSAP1, ABRACL, MRPS11, GCC1, UFD1, CLSTN3, ARMC9, LSP1, RUSC2, MICOS10, TMEM216, B3GNT5, RBM7, C18ORF21, CDNF, GLP1R, AFTPH, F11R, FICD, MIR17HG, CYP4X1,
H2BC21, RPL34, RECQL5, COG3, RARS2, EGR2, POLR2G, SSC5D, RBM19, APTX, WDR93, FAM221A, ANKRD55, UBAP2, GTF3C3, CDC23, NRN1L, KCNC3, PFN3, SNORA16A, FXR2, SLC15A3, MGST3, GPAA1, ZNF426,
SASS6, SFT2D3, ENO2, GTF2A1, CIMIP5, DHODH, HAUS5, ICAM5, NPBWR1, NDRG4, PURB, EFEMP2, CCDC112, SLC18A1, POLA1, GLMN, CSTF2T, RIBC1, LRRC46, TUBGCP3, EXD2, PDIK1L, C6orf141, HECTD4, HELZ,
RPL6, YKT6, SLC6A8, HSPA1B, MAP1LC3A, TOR1AIP2, CELF1, HMGB1, TM6SF2, GCK, ACAA2, LPIN2, BTBD9, JUN, MVB12B, TXNL1, KIAA0930, EBF4, FBXO44, MED25, ANKRD50, SPTAN1, ACOD1, RSF1, TOR1AIP1,
ADRM1, PPP6R3, DRC7, CUL5, UTRN, NGLY1, RAF1, ARHGEF4, SELENBP1, RHOQ, CCDC186, ERCC2, MAD2L2, ATE1, CCDC59, MTUS1, OR2AT4, FBXL15, SPINK4, PRDM10, CBS, ANKRD42, WHR1, KBTBD6, SP6,
KCTD5, FAM32A, MDC1, RNF138, SLC10A7, NUSAP1, PIGG, KLC2, PURG, CREBZF, PQBP1, DPP3, NFATC4, HOXC10, HDAC3, PREPL, SPSB1, AK2, CLN3, NME6, TUBGCP2, CCDC87, ACVR2B, PPTC7, PAIP2B,
GDA, MPND, ST6GALNAC6, PPFIBP1, OR10H1, PYGM, HINT3, COG1, STIP1, PEG3, HBP1, SLC23A2, MICAL1, CENPQ, SPESP1, PSMB8, KDM1A, NABP2, VOPP1, BORCS6, WDCP, SPATA45, SLK, DNAAF4, HCST,
GNG7, CCZ1, CLSPN, UBE2T, KMT5A, ZNF205, BAIAP3, RPP21, REPS1, WDR3, PRRG4, RASSF5, TIMM17A, EFNA4, JKAMP, PNRC2, IFFO1, ENO3, ALKBH5, PHYH, CORO6, TIMM8A, DEXI, GRK4, NSUN3,
TMEM267, FAM168A, PLPBP, RBPMS2, FMR1, RGS12, MIR486-1, CCT4, MALSU1, CYSLTR2, RFLNB, FNDC10, FOXP4, ETAA1, FAM13B, ZNF251, DIMT1, MFN2, BSND, CTTNBP2NL, SOX12, TBC1D22A, DENND6B, INSL6, MIS18A,
JAGN1, CFAP100, PRKACB, FGF21, CTSO, DNAJB13, SLC38A8, SNAPC4, STN1, ZBTB25, BIN3, CFAP96, CHMP3, SPATA4, MKRN2, NEUROG2, PCMTD2, MPHOSPH6, RASGEF1A, ACAD11, ZNF226, B3GNT8, PHPT1, CELSR3, CDC73,
SP1, DACT1, CATSPERZ, MIR33A, SACK1A, MACF1, RABL3, PSMG4, ANKRD6, NOL10, GCA, TMEM64, EFCC1, VRK3, PUSL1, ZNF395, GPBP1, SEC62, SF3B2, FAR1, GRINA, C1orf52, MDH1, XAF1, PINK1,
SOWAHC, NHERF2, TRPM2, EBP, GCG, APOA4, WDR4, TIMM22, FAM193B, NXPH3, PIGK, LRBA, ZSCAN26, LRRC40, APPL2, REEP2, NAA60, SMTNL1, DNAJB6, PCBP4, PHRF1, IL10, THAP3, THY1, CCDC117,
ZNF414, IQCH, NUS1, ATP1B3, WDR74, PPP1R1B, RBM10, ATP2B1, TBC1D12, URI1, NPTN, ADPRS, SLC25A31, PRC1, KLF14, ALDH3A2, DCAF13, CHUK, STXBP4, RALGAPA2, CREB3L4, NUDT17, TBC1D8B, LRRC56, TFE3,
CBLL1, KIF1B, MAPRE2, PCDHGB7, MRPS23, ETV3, ZFR2, EIF3J, LGR4, SOX8, CDIP1, FZD4, SLC66A3, GDE1, DPP4, SPEF1, CASP9, RCN1, MYBPHL, FLVCR1, BORCS8, CFAP206, GLTP, CMTM3, PPP2R5B,
URGCP, TUBG2, SMYD4, CYP4F3, MS4A3, LIN7B, RBFOX2, SNX2, TTC5, PPDPF, ZMYM1, DHRS3, SLC27A1, INO80C, SLC20A2, PLAUR, CCT6B, TNNI1, KAT2B, WASL, RPA3, FBXW2, UBL3, MIR181D, IGIP,
CSF3, PLA2G10, ASPSCR1, ANGPTL7, TAF2, HDAC8, GLUL, INTS2, TMEM278, POLE2, EPB41L1, HMBS, UHRF2, APEX2, CTRL, ZNF511, HNRNPUL1, SMO, XKRX, PSMB3, INTS12, MAVS, NYNRIN, SLF2, HNRNPR,
ZFYVE19, DHRS7, POP7, RNF168, ZXDB, PAK1IP1, ATG4A, UQCC1, GTF3C6, LSMEM1, LDHC, OGDHL, H2AX, RAP2C, YIPF2, PSMB1, NCOA1, INHA, MOG, WNT9A, ILF2, RPP30, AP2A2, CD160, SLX9,
SH3BP2, YPEL1, LY6G6D, NEK1, DPEP3, TOM1L2, PSME3, NAXD, FBXO30, H2BC12, SSH1, VEZT, SMARCA5, LITAF, SPATA24, KCTD20, SACM1L, CAPZA1, DRC3, PPARA, ODF4, XRCC1, DNAJC1, ACSL4, LTV1,
TCP11, SNORD73A, FOXP3, FBXL19, PLBD2, NADSYN1, DARS2, TUBB6, WNT10A, MICU2, PLEKHO2, LPAR6, H2BC8, ACADSB, PTPA, NFE2, PPP6C, RIMOC1, FAM169A, DCTN6, HACD2, RLBP1, RIGI, PLAC8, IMP3,
ARHGAP39, IL3RA, BCL7A, TPCN2, IFT172, EIF4G1, FCGR1A, IGFBP4, TMED8, SPTA1, ACKR1, MMP24, TRAPPC5, CWF19L1, HSD17B7, PCP2, ATP5MC3, HAPLN4, CTNND1, MRPL35, RNF146, MICALL2, CCDC88C, KCND1, GNAS,
IMMP2L, MROH1, MPP4, OTUD7B, SIRT2, LRRC42, LURAP1, CHPF2, MFSD6, DTX3L, C12orf43, PAN2, SLAIN2, ABCD4, PLPP7, CFAP68, AKR1B10, KIFAP3, PAQR4, EXOSC3, EID2B, TCF23, BPI, CYP4F22, ZCCHC4,
NRSN2, CSAD, NTHL1, H1-7, MMP23B, CLPTM1L, RNF113A, STX11, CYP2W1, TMEM255A, KLHL35, CPT1A, YAF2, ETS2, WBP11, PYCARD, CAB39L, ATG10, RUNX3, USP50, NAMPT, ZFP69, TSC22D2, MRPL17, ZFP28,
CEBPD, RAB4A, ANKRD52, HPS6, FOXD2, MSN, RNASE1, CPNE6, THYN1, SNORD22, LOC100130301, GRIN1, ANKRD35, CNIH1, TMEM128, YAE1, HAMP, TTC23, HSPB7, MED21, SEC24B, DTD2, CTSF, TXNL4B, ITGB3BP,
MCM8, IFT52, ATF7IP, CHD9, DHX35, TMEM131L, CEP192, UROD, DIO1, C11orf58, TMBIM6, BTBD18, WNT7A, NAIP, SUZ12, TGFBRAP1, TICAM2, CASQ1, BTRC, MFSD1, KPNA6, METTL25B, CCNA2, ZDHHC9, KEL,
CYTH1, ACOT1, CD163L1, IL17B, STIM2, CTPS1, FN3K, NMRK2, BLOC1S4, TNP1, RTCA, EZH1, CCN6, TTLL6, CDC42EP5, TMEM67, TOM1L1, SAT2, FHOD3, ANKRD34A, SLC25A34, NRDC, CASP8AP2, ST7L, DBX2,
NUBP1, TBC1D19, NME3, SPATA21, ERBB3, CUL4B, GNPNAT1, CRHBP, MRO, SERBP1, HUS1, TUBA1A, KIF13B, NDUFB5, BEX3, APOO, CD79B, ALDOC, SPRED1, TTLL5, RNFT2, USHBP1, WARS2, PWWP2A, EFHC1,
RBX1, RMDN2, TSTD3P, UFSP2, TXNL4A, ZNF669, CDK20, DPH5, KLHDC10, PRPF18, PDLIM1, FKBP14, LHX1, TSPAN12, NMRAL1, ECSCR, TBK1, CFAP300, CARNMT1, ELOC, DRG1, PILRB, MRC2, SLC33A1, COX7C,
TARDBP, CARHSP1, CATSPER2, HPDL, CD59, SRGN, ANKMY2, ATAD2B, FBXL17, RASSF2, DCUN1D5, SRPRB, TNS4, RPP38, TOR2A, FAM193A, INSRR, TSEN2, RBM45, NR1H3, CTNS, CPT1B, LEMD2, MAD2L1BP, MFN1,
CACFD1, KBTBD7, CLCN4, DNAJC9, GNG12, POLR3D, TTYH2, WDR43, PDE2A, KLK10, BUB1B, USP30, PIGT, EMP3, PRRT4, DRC8, AFG1L, MIS18BP1, DCAF4, EPN2, IDH3A, ZNF93, BIRC6, FRS3, PAQR5,
DHTKD1, KRTAP12-2, APIP, COQ4, SNU13, SDC1, OGFOD3, TAF15, TRIM6-TRIM34, ST8SIA4, FAM156A, PLOD2, DNAJC27, TCF12, NUP37, GINS1, CALHM2, SMCHD1, SNRPE, VHL, ZFAND5, CD72, SPIN4, SYPL1, H4C6,
GNA12, NIPSNAP1, ZFP64, GRSF1, SIMC1, PDSS2, SENP5, PRSS44P, RBM12B, SGCG, THSD1, PGM2L1, TECTA, TRIM69, STAM2, SPMAP2L, H2AZ1, SLC30A3, CSNK2A2, PAIP1, DEPDC5, TRAPPC11, IL27RA, FAM8A1, DGCR6,
PIGV, IRAK4, RPS7, MANEA, SMAD2, PSTK, VDR, PTRHD1, ENDOV, DDOST, SEC14L2, GPHA2, KIAA0513, TASL, CKS2, TTC9B, AHCYL2, CLTC, SLU7, LSM6, RNF14, PCMT1, KLHL33, CCDC62, POLR1F,
SLC71A2, ZGLP1, RAB29, SLC35D1, TXNDC15, SAR1A, ZDHHC2, DHX15, PICK1, NEMP1, MIR423, ASAH2, SNORD66, SEH1L, SPINT1, IGF2R, ALOX15, FOSL1, SHC4, ORAI1, ERP27, ARVCF, FHIP2B, LRPAP1, NEU1,
COA8, MIEF1, CFAP184, FKBP7, CGREF1, SLC19A2, ITFG2, GGACT, BNIP2, ARL6, TIGAR, GOLPH3L, CBLN3, GEMIN5, CLCN6, LCAT, THAP11, TMEM69, NUCB1, PPP2R1A, TTC17, LRP12, MEIOB, CDS2, SMIM18,
ZC3H15, SRXN1, MIR152, CTSK, GPR107, PRORP, NKTR, ZNF280C, PICALM, ZDHHC16, NAA20, HNRNPLL, ACP4, NID2, GPR150, KATNIP, MIR32, NXPE3, FJX1, RAB3B, TAGAP, MNAT1, PLA2G12A, TRMU, TTC38,
TDRD12, RBBP5, PTPN1, LAMP1, SH3GL1, MED27, GMEB2, NUDT18, HOMER2, SHANK1, HIVEP2, ST3GAL4, STAB1, ITGA6, ZNF761, CYP4F2, LRRC39, C11orf91, TNRC6C, TIMM10B, SEPTIN6, ACTR1A, MLF2, NUP58, NQO2,
PPP1R11, RAB6A, SRSF10, AMZ2, COQ2, ZNF410, DDX56, RBM6, RNF183, MYBL1, SRR, SAPCD2, PNPT1, PPP4R1, OLFML2A, COA6, DCUN1D2, ARHGEF12, RNF24, PTTG1, CCNI, STOML2, PTCRA, IDH1, TMEM138,
TMEM62, NGRN, POLR3F, ERLEC1, POLR3K, GNAI3, PRDM14, CIMAP1A, PRIM1, SNHG7, DORIP1, RFX4, KLHL28, MRPS27, BLTP3B, LTA4H, SESN1, MIF4GD, NR1D2, GPR3, CDV3, SERTAD2, TTC7B, RAN, KIF4A,
DIP2B, PTCD2, TARBP1, PREP, LRRFIP2, SCAMP3, ZNF266, SMAD5, SLC13A2, CLASP2, CD302, MSH4, KBTBD4, SEC31B, BNIP1, CMSS1, DNAI1, PSMB9, GAA, ANTXR1, SPINK8, PLOD3, KLHL18, PARP9, PIPOX,
KCNK7, DHX38, CCDC88A, SLC1A7, ATXN10, DUSP14, CPEB2, RPS27L, PET117, PSMD13, MRPL4, SLC4A7, UQCRFS1, ST3GAL1, IER3, SOX17, KTI12, ANAPC5, HERC4, TNIK, ADORA3, PHF21A, NAXE, DNAJC25, TRPM4,
RGL3, FHIP1B, ACAP2, ZNF689, CYFIP2, CDK5, CFAP418, CRIPT, TCP11L1, NCSTN, KIAA0319L, DSTN, VCPIP1, AMPH, ALG2, TSHR, DAO, MTHFD2L, POLR3B, TWF1, PHF1, SLC25A15, SCAF11, CHKA, RAB33B,
ATPAF1, NDUFS3, ANKRD26, RASA1, WNK1, BSPRY, FOLR2, SNRPB2, LIMS1, CRACDL, AGK, PABPN1, COLGALT1, NKG7, OR2V2, GLUD1, RPS17, GDPD5, PIGF, NUBPL, KIAA1191, DCTN3, MAB21L2, LDLRAD4, SYT13,
VGF, DDX47, FBXL14, PAQR8, SLC10A1, TOB1, ZC3H6, HDC, MISP, ZDHHC24, XPNPEP3, CLTA, B3GAT2, RBM48, SLC46A1, MIR92A1, PIGY, ZNF569, TIGD5, ZNF467, C1QTNF4, IQGAP3, ARL13B, DRD4, TEX19,
TEAD3, NDUFA9, HFE, PROB1, SEC63, UBLCP1, GZMB, RLN1, THOC7, BRIP1, ADGRB2, BCL2L11, SLF1, NR2C1, SEMA4G, ZCCHC8, TMEM221, SRFBP1, HAL, SLC35D4, OR2V1, LTB4R, PRRT3, GFPT2, SPPL2A,
KLF2, RGS13, SNHG12, PARP4, SYNCRIP, CHFR, TMUB1, YTHDC2, ZNF558, GSC2, TYW2, TCN2, PAFAH2, PRR3, FAM234B, ARRDC3, FANCC, ELK1, ACOT2, INTS11, DNAJC18, CIART, CIBAR2, KPNA4, UBE2C,
CLK4, HMGCLL1, SNAPC5, FASTKD1, USP29, CISD2, ERGIC1, ARL5C, PRDM4, STAT2, GNAS-AS1, MKRN3, TCEANC, BIRC5, CFAP77, RAG2, PAK2, DDN, PBX4, PSMB5, METTL5, BABAM2, IVD, EPHA1, PLXNA2,
HGSNAT, JRK, SH3RF1, MRPS18A, DDX39A, NUFIP2, CYTH2, LZTFL1, INPPL1, FBXO9, HSPA1A, SNURF, ATXN1, GBA2, PINX1, KHSRP, PSMD7, SDCBP2, NCDN, CCDC39, CDKL2, ZNF583, THOC5, GNAT2, MRPL48,
CD82, AKNAD1, ZMAT2, C11orf71, EXOC1, APOBEC3B, GLG1, ZNF443, EPOP, GTF2H2, CD19, APEX1, TMED5, RBPMS, TMEM63C, GBX1, ARMCX3, UVRAG, COG7, VTN, ROPN1L, TXNDC5, GTF2H1, CHRNB2, CBFB,
AQP7, FANCL, CCDC174, SMAD3, COQ10A, SCARB1, HYPK, FAM76B, NRXN2, CD276, SNRNP27, HDGFL2, DAGLA, DHX9, OSBPL1A, LOC728392, TXNDC11, CD36, RALGPS2, EEF1E1, CYB5R3, DNAH2, KHNYN, MIR191, YARS2,
DHRS13, NRF1, TP53RK, PPP3CA, SLC35A3, DAPK3, U2AF2, HMGXB3, KIF7, DLAT, C8orf76, NR3C1, PRXL2C, C14orf93, PRSS36, C1orf74, GDF6, INTS9, PHACTR4, AS3MT, DEPTOR, LOC101929469, H2AC12, HPS3, DNAAF9,
HSPA12B, FPGT, TP73, PLP2, VAPA, SCFD1, EFCAB12, RNF6, C19orf44, CDK9, EDNRA, C1orf174, DNAI4, GDPGP1, UQCC2, NUP133, CCDC15, DYNLT2B, THNSL1, PLAGL1, ZNF446, GTPBP3, ANK2, TMEM135, RTN4RL2,
ZNF750, POGLUT2, CDK2AP1, OSMR, CD300LG, TRIM21, PNPLA1, GPR179, MIR450B, CTR9, PRR19, GDF9, CENPH, NIBAN1, TYRO3, L3MBTL1, PITX3, NFYB, NDUFB3, BTBD8, RFWD3, CENPM, MFSD11, USP35, DNASE1L2,
GGCT, RSPO3, CEP295NL, SIRAL1, MEX3B, TMEM79, TLR9, CCDC6, FYRD1, PAPOLA, UBE2A, GOT1, PRAMEF8, UBA7, EXOSC7, NCEH1, BZW2, PYGL, BBX, TLE6, SVIP, PDCD4, PPP4R3A, TMPO, CENPK,
FLVCR2, PLAA, MFGE8, HCAR1, PIANP, SERPINB9, MRPL46, TUBD1, SNORD33, AGER, NFX1, LMTK3, MSANTD2, CYC1, CELF3, KIF2C, EAF2, ECI1, ST6GALNAC3, AAMDC, ANO9, GOLT1A, TNIP2, COX10, SNTG1
